# Elevated circulating glutarylcarnitine concentration

Organism: Homo sapiens
Source: Human Phenotype Ontology gene annotations

Concentration of glutarylcarnitine in the blood circulation above the upper limit of normal.

Genes with this phenotype in their diseases (1):
- GCDH (glutaryl-CoA dehydrogenase): glutaryl-CoA dehydrogenase deficiency (OMIM:231670, 4/4)

Identifier: HP:0033442
Synonyms: Elevated circulating C5-DC acylcarnitine concentration; Elevated circulating O-glutarylcarnitine concentration; Elevated plasma glutarylcarnitine, C5-DC
Parent terms: is a Elevated circulating C5 acylcarnitine concentration
